Set: GOBP_POSITIVE_REGULATION_OF_DOPAMINE_SECRETION
Species: Mus musculus
Database: MSigDB 2026.2.Mm, GO biological process
Description: positive regulation of dopamine secretion
Exact source: GO:0033603

Members (10):
- Pcp4 (Purkinje cell protein 4)
- Grm5 (glutamate receptor, metabotropic 5)
- Cxcl12 (C-X-C motif chemokine ligand 12)
- Chrnb2 (cholinergic receptor nicotinic beta 2 subunit)
- Rtn4 (reticulon 4)
- Htr6 (5-hydroxytryptamine (serotonin) receptor 6)
- Oprk1 (opioid receptor, kappa 1)
- Slc18a1 (solute carrier family 18 (vesicular monoamine), member 1)
- Syt1 (synaptotagmin I)
- Pink1 (PTEN induced putative kinase 1)
